# mitochondrial fusion

Organism: Sus scrofa
Source: Gene Ontology annotations
Aspect: biological process
Evidence codes: IBA biological aspect of ancestor; IEA electronic annotation

Merging of two or more mitochondria within a cell to form a single compartment.

Genes annotated directly (5):
- MFN2 (mitofusin 2): involved in, IEA; IBA
- MIGA2 (mitoguardin 2): involved in, IEA; IBA
- BAX (BCL2 associated X, apoptosis regulator): involved in, IBA; IEA
- GDAP1 (ganglioside induced differentiation associated protein 1): involved in, IBA; IEA
- RCC1L (RCC1 like): involved in, IBA; IEA

Genes annotated directly: involved in, IEA (8):
- MFN1 (mitofusin 1)
- MIGA1 (mitoguardin 1)
- NME3 (NME/NM23 nucleoside diphosphate kinase 3)
- PARL (presenilin associated rhomboid like)
- PLD6 (phospholipase D family member 6)
- SIRT3 (sirtuin 3)
- THG1L (tRNA-histidine guanylyltransferase 1 like)
- USP30 (ubiquitin specific peptidase 30)

Further genes annotated to more specific terms (2):
MIMS1 STOML2

Identifier: GO:0008053
Synonyms: mitochondrion fusion
Parent terms: is a mitochondrion organization; is a organelle fusion
Child terms with annotated genes: stress-induced mitochondrial fusion (2); mitochondrial outer membrane fusion (1); mitochondrial inner membrane fusion (1)
